Organism: Xenopus laevis
Source: Gene Ontology annotations
Aspect: molecular function
Evidence codes: IEA electronic annotation

Genes annotated directly: enables, IEA (4):
tpst1.L tpst1.S tpst2.L tpst2.S

GO term: protein-tyrosine sulfotransferase activity
Catalysis of the reaction: 3'-phosphoadenosine 5'-phosphosulfate + protein tyrosine = adenosine 3',5'-bisphosphate + protein tyrosine-O-sulfate.
Identifier: GO:0008476
Synonyms: protein-tyrosine sulphotransferase activity
Parent terms: is a sulfotransferase activity; is a catalytic activity, acting on a protein
